Gene list: substrate adhesion-dependent cell spreading (GO:0034446)
Species: Drosophila melanogaster
Database: FlyEnrichr library GO Biological Process 2018
Set type: genes annotated to a Gene Ontology biological process

Genes (9):
if, Ilk, LanA, LanB1, LanB2, mew, mys, parvin, Tig
